Organism: Mus musculus (genes given as human orthologs)
Source: Harmonizome dataset MPO Gene-Phenotype Associations
Set type: phenotype
Association: gene-phenotype associations from phenotyping studies of knockout mice
Measurement: association by various assays depending on phenotype

Genes (16):
APC, BPTF, CNBP, DAB2, FLRT3, GDF3, HHEX, MED12, NODAL, PKNOX1, PLPP3, POFUT2, POU2F1, QKI, TRIM33, ZIC3

Gene list: abnormal anterior visceral endoderm morphology
any structural anomaly of the extraembryonic tissue that is responsible for the proper orientation of the anterior-posterior axis of the embryo and for appropriate patterning of adjacent embryonic tissue (Mammalian Phenotype Ontology, MP_0008533)
Link: http://www.informatics.jax.org/searches/Phat.cgi?id=MP:0008533
